Organism: Homo sapiens
Source: Harmonizome dataset GDSC Cell Line Gene Expression Profiles
Set type: cell line
Association: gene-cell line associations by differential expression of gene across cell lines
Measurement: gene expression by microarray

High expression (172):
NT5C2 SLC4A8 UPK3B MPHOSPH6 TAF5L TSPAN12 IARS2 ADSS2 PPP1R3D SCYL3 SCUBE2 WWP1 XBP1 RHOA RAB3D MMRN2 PIP GUCY1A1 TFF3 ZNF322P1 POGK NVL GLUD1 ZFYVE21 TMCO1
ELMO2 MIA3 CRNKL1 NAT1 SPRR3 ARRB1 FBP1 PXMP4 HACD3 ACOX2 ERMP1 PVALB DECR1 TOB1 SERHL HIGD1A GLUD2 SERHL2 MB CRISP3 GABRA3 COMT TMEM9B CA8 LRBA
CPT1A SCCPDH HSPB1 OAT ALG8 UQCR10 EMP2 KLHL20 SYPL1 CA5B PKIA RUSC1 ARF1 GPRC5D ZDHHC6 CD46 WDR26 ZNF217 TCL1B MFAP3L PLEKHF2 BAHD1 SCGB2A2 DOP1B NIPAL2
SCGB1D2 ETFA TM9SF2 TFF1 KIF5B TOM1L1 PER2 IRX5 ELF5 DSTN KRT81 NUDT9 SNCG ENSA ADIPOR1 LGALS8 PGRMC1 SCD SEC62 ADCYAP1R1 NME6 MAOB GSC2 SLC12A1 UPK3A
RND1 CD164 TMED10 HS6ST1 TRPS1 CTPS2 CEACAM7 NDUFC2 TSPAN13 COG2 AKAP9 PNPLA2 LRRC31 PIAS3 SPTLC2 FMO5 GGPS1 TAAR3P ZNF480 CAB39L CETN1 NANS RMDN3 HCRTR1 TGFB3
FOXA1 CHML UBE2L3 MOB4 SPDEF TM9SF3 CALM1 ZPBP CAPN9 P2RX2 TGM3 CNIH4 MGAT3 UEVLD IDH3A SDHC PACSIN3 UPK1A SLC25A20 ESR1 LAMTOR2 RAB11A GLYAT ACADSB CDH20
SHANK2 WASL KCNK13 NUDT4 JTB FAM153A MREG ITGB6 ATP12A EGR3 LENEP GPATCH2 CAMP AZIN1 GLE1 EIF4E UVRAG USP21 FAM234B KIR3DL3 SEC16A CGA

Low expression (241):
CERK, TMEM39B, AGO3, ZNF202, PLD3, GPX1, ADAM17, MEN1, ZPR1, CLUH, SF3A3, ZZZ3, WDR46, BGLAP, P3H1, PRPF38B, PDE8B, FASTKD1, WDR74, UBE4B, MACF1, FAM53C, SDF4, ECHDC1, MFN2,
SMARCD1, FAU, ST3GAL2, CCDC88A, BTN3A3, TRMT112, TXNL4B, YARS1, UBR4, POLR2A, FLCN, FGF18, HDAC9, CCDC86, TBX19, CYP1A2, PEF1, RBM15, CYP27B1, EXOSC10, FADS3, PRUNE2, APOC4, CASC3, DDB1,
SNRNP40, SF1, PML, BCL2, OGDH, NFE2L1, TWNK, MED8, TXNRD1, PTPN9, VAV2, NBL1, HGF, TACR1, LAMP3, ZBTB24, IFNA14, NKRF, PLAT, NBR2, CAD, ITGA7, ITM2C, TTLL4, FSCN1,
PHC2, SSRP1, DDX10, ATPAF2, UROD, COLGALT2, TRIT1, ZMYM6, HCFC1, UBIAD1, LYRM4, ATXN3, SARS1, MRPL2, ANXA2P3, HSPBAP1, MXI1, MTOR, EPN2, RRAGC, APOH, PRR3, PMFBP1, ODC1, RTN3,
ADD3, KLHL2, MTIF2, CLEC16A, CRIPT, TFB1M, TLL2, CLASP1, YBX1, RIOK3, CUZD1, BICD1, ANKRD13C-DT, INO80B, CASP9, MDC1, HTRA2, SLC16A1, JRKL, TTC31, TGFB1, DHX34, PPIH, PAK1IP1, KPNA6,
HEG1, FLG, BAG6, EHBP1, RNMT, MPRIP, PPY, DDX41, FUBP1, PLEKHM2, CSDE1, BATF3, TPSD1, CEL, ACSL4, KLHL24, CDRT4, QTGAL, SAA4, ZNF41, ABCB7, SPON1, PFAS, RBBP8, KMT2A,
FMNL2, NSG1, LOC257152, PCGF3, CEP57, SH3BP2, USP20, POLR2G, TNIP2, PLXNC1, YEATS2, SIRT7, ZRSR2P1, GNAI3, SOCS2, NR2F1, BIN1, ZNF142, C3AR1, DVL2, GRPEL1, H2AC15, SERPINB8, CKB, MEOX1,
ZNF37BP, GANAB, TFAP4, MAST2, LILRB2, CLCN6, NOL8, CARF, DFFA, USP6, HIVEP3, GABRA2, IFI35, AGPAT1, BTN2A1, ZNF232, HMHB1, ANKH, GMIP, TM2D1, CPA4, WDR43, COPS7B, SLC22A1, USP22,
DOK1, CALCOCO1, EIF4EBP1, SERPINB3, PWWP2A, SORBS1, FKBP15, PROS1, KCTD2, RALBP1, SRRM1, NAB1, FURIN, POLR1E, AUP1, PUS3, ARID1A, HECTD3, MGA, TRIM33, RAB11FIP2, GNAI1, NIPBL, CSPG5, KDM1A,
MKRN3, PIM1, MAP7D1, TTBK2, CEBPZ, NT5M, VCPIP1, INTS5, TAGLN, HSPA13, SEH1L, NCKIPSD, NCAM1, CTBP1, TBC1D22B, MTF1

Gene list: MDA-MB-175-VII
